PMC10419152__F1
Homo sapiens, Harmonizome dataset PFOCR Pathway Figure Associations 2024

MAPK signaling pathways in mammalian cells: The MAPK signaling pathways are mediated by highly conserved MAPKs, which are activated sequentially (Pathway Figure Optical Character Recognition, )

Study: PMC10419152
Link: https://pfocr.wikipathways.org/figures/PMC10419152__F1.html
Set type: pathway
Association: protein-pathway associations extracted from figures in published literature
Measurement: association by literature curation

Genes (14):
TAB2 CDC42 TLR2 TLR6 RHOA TRAF3 TRAF6 MOS MYD88 TLR1 SRC TRAF2 TLR5 TLR4
